# Derealization

Organism: Homo sapiens
Source: Human Phenotype Ontology gene annotations

A subjective experience in which an individual feels a sense of detachment or estrangement from their surroundings, leading to a distorted perception of the external world. It is characterized by a feeling of unreality or unfamiliarity with one's environment, as if things are dreamlike, artificial, or lacking in significance.

Genes with this phenotype in their diseases (1):
- TRANK1 (tetratricopeptide repeat and ankyrin repeat containing 1): Kleine-Levin syndrome (ORPHA:33543, occasional)

Identifier: HP:5200218
Parent terms: is a Abnormal perceptual state
